GO term: negative regulation of cytokine production
Species: Bos taurus
Database: Gene Ontology annotations
Description: Any process that stops, prevents, or reduces the rate of production of a cytokine.
Identifier: GO:0001818
Synonyms: down regulation of cytokine biosynthetic process; down regulation of cytokine production; down-regulation of cytokine biosynthetic process; down-regulation of cytokine production; downregulation of cytokine biosynthetic process; downregulation of cytokine production
Parent terms: is a regulation of cytokine production; is a negative regulation of gene expression; is a negative regulation of multicellular organismal process
Regulates: negatively regulates cytokine production
Child terms with annotated genes: negative regulation of cytokine production involved in immune response (10); negative regulation of type I interferon production (22); negative regulation of chemokine production (11); negative regulation of granulocyte macrophage colony-stimulating factor production (1); negative regulation of hepatocyte growth factor production (1); negative regulation of type II interferon production (11); negative regulation of interleukin-1 production (12); negative regulation of interleukin-10 production (12); negative regulation of interleukin-12 production (6); negative regulation of interleukin-13 production (3); negative regulation of interleukin-17 production (8); negative regulation of interleukin-18 production (1); negative regulation of interleukin-2 production (14); negative regulation of interleukin-23 production (1); negative regulation of interleukin-4 production (2); negative regulation of interleukin-5 production (2); negative regulation of interleukin-6 production (19); negative regulation of interleukin-8 production (9); negative regulation of transforming growth factor beta production (5); negative regulation of cytokine production involved in inflammatory response (12); negative regulation of tumor necrosis factor superfamily cytokine production (30); negative regulation of vascular endothelial growth factor production (1)
Aspect: biological process
Evidence codes: IEA electronic annotation; ISS sequence or structural similarity

Genes annotated directly (1):
- LGR4 (leucine rich repeat containing G protein-coupled receptor 4): involved in, ISS; IEA

Genes annotated directly: involved in, IEA (14):
GPNMB, TYROBP, IL10, CLEC4A, TWSG1, CIDEA, NPTN, OTUD5, FOXP3, N4BP1, HDAC9, CASP3, BCL3, AXL

Further genes annotated to more specific terms (116):
- VSIG4 (V-set and immunoglobulin domain containing 4)
- APOA1 (apolipoprotein A1)
- PPM1B (protein phosphatase, Mg2+/Mn2+ dependent 1B)
- APOA2 (apolipoprotein A2)
- IL33R (interleukin 33 receptor)
- UFD1 (ubiquitin recognition factor in ER associated degradation 1)
- NR1H4 (nuclear receptor subfamily 1 group H member 4)
- FXR1 (FMR1 autosomal homolog 1)
- GATA6 (GATA binding protein 6)
- CACTIN (cactin, spliceosome C complex subunit)
- ARG2 (arginase 2)
- NCKAP1L (NCK associated protein 1 like)
- GBA1 (glucosylceramidase beta 1)
- AGER (advanced glycosylation end-product specific receptor)
- FN1 (fibronectin 1)
- LAPTM4B (lysosomal protein transmembrane 4 beta)
- KLF4 (KLF transcription factor 4)
- ILRUN (inflammation and lipid regulator with UBA-like and NBR1-like domains)
- ANXA1 (annexin A1)
- ELF4 (E74 like ETS transcription factor 4)
- TRIB2 (tribbles pseudokinase 2)
- XAF1 (XIAP associated factor 1)
- TGFB2 (transforming growth factor beta 2)
- CUL3 (cullin 3)
- NMBR (neuromedin B receptor)
- NLRC3 (NLR family CARD domain containing 3)
- BCL6 (BCL6 transcription repressor)
- IRAK3 (interleukin 1 receptor associated kinase 3)
- FOXJ1 (forkhead box J1)
- TNFAIP3 (TNF alpha induced protein 3)
- DHX58 (DExH-box helicase 58)
- KAT5 (lysine acetyltransferase 5)
- TIGIT (T cell immunoreceptor with Ig and ITIM domains)
- PDCD1LG2 (programmed cell death 1 ligand 2)
- GHRL (ghrelin and obestatin prepropeptide)
- REL (REL proto-oncogene, NF-kB subunit)
- C1QBP (complement C1q binding protein)
- BANF1 (barrier to autointegration nuclear assembly factor 1)
- MC1R (melanocortin 1 receptor)
- CD274 (CD274 molecule)
- TSKU (tsukushi, small leucine rich proteoglycan)
- DEFB114 (defensin beta 114)
- APPL2 (adaptor protein, phosphotyrosine interacting with PH domain and leucine zipper 2)
- JAK2 (Janus kinase 2)
- ARRB2 (arrestin beta 2)
- NAV3 (neuron navigator 3)
- APOD (apolipoprotein D)
- F2RL1 (F2R like trypsin receptor 1)
- RNF125 (ring finger protein 125)
- TASOR2 (transcription activation suppressor family member 2)
- PTPN22 (protein tyrosine phosphatase non-receptor type 22)
- ADCY7 (adenylate cyclase 7)
- PYCARD (PYD and CARD domain containing)
- GPATCH3 (G-patch domain containing 3)
- SIGLEC1 (sialic acid binding Ig like lectin 1)
- IGF1 (insulin like growth factor 1)
- IL12B (interleukin 12B)
- IL23A (interleukin 23 subunit alpha)
- TBX21 (T-box transcription factor 21)
- HMOX1 (heme oxygenase 1)
- CD84 (CD84 molecule)
- GPR174 (G protein-coupled receptor 174)
- SSC5D (scavenger receptor cysteine rich family member with 5 domains)
- LGALS9 (galectin 9)
- IFT54 (intraflagellar transport 54)
- ZFP36 (ZFP36 ring finger protein)
- TLR6 (toll like receptor 6)
- VSIR (V-set immunoregulatory receptor)
- RAC1 (Rac family small GTPase 1)
- IL27RA (interleukin 27 receptor subunit alpha)
- INHBB (inhibin subunit beta B)
- LBP (lipopolysaccharide binding protein)
- CPTP (ceramide-1-phosphate transfer protein)
- NMB (neuromedin B)
- CTPS1 (CTP synthase 1)
- SERPINB1 (serpin family B member 1)
- ABCD2 (ATP binding cassette subfamily D member 2)
- CMKLR1 (chemerin chemokine-like receptor 1)
- POMC (proopiomelanocortin)
- LAPTM5 (lysosomal protein transmembrane 5)
- ZC3H12A (zinc finger CCCH-type containing 12A)
- GLTPD2 (glycolipid transfer protein domain containing 2)
- HOMER3 (homer scaffold protein 3)
- NFKBIL1 (NFKB inhibitor like 1)
- YY1 (YY1 transcription factor)
- PML (PML nuclear body scaffold)
- LEF1 (lymphoid enhancer binding factor 1)
- RELA (RELA proto-oncogene, NF-kB subunit)
- C1QTNF3 (C1q and TNF related 3)
- MUL1 (mitochondrial E3 ubiquitin protein ligase 1)
- ELANE (elastase, neutrophil expressed)
- TNFRSF21 (TNF receptor superfamily member 21)
- S100B (S100 calcium binding protein B)
- ADIPOQ (adiponectin, C1Q and collagen domain containing)
- PTPRC (protein tyrosine phosphatase receptor type C)
- DLL1 (delta like canonical Notch ligand 1)
- BPI (bactericidal permeability increasing protein)
- SARS1 (seryl-tRNA synthetase 1)
- MACIR (macrophage immunometabolism regulator)
- THBS1 (thrombospondin 1)
- DDX56 (DEAD-box helicase 56)
- IL37 (interleukin 37)
- LTF (lactotransferrin)
- CD34 (CD34 molecule)
- HDAC7 (histone deacetylase 7)
- PTPRS (protein tyrosine phosphatase receptor type S)
- KAT8 (lysine acetyltransferase 8)
- IFNG (interferon gamma)
- CHRNA7 (cholinergic receptor, nicotinic, alpha 7)
- SOCS5 (suppressor of cytokine signaling 5)
- F6R8Z4
- TGFB1 (transforming growth factor beta 1)
- SMAD7 (SMAD family member 7)
- SIGIRR (single Ig and TIR domain containing)
- NPLOC4 (NPL4 homolog, ubiquitin recognition factor)
- IL23R (interleukin 23 receptor)
